# MRPL17

Organism: Homo sapiens
Source: Enrichr library huMAP
Set type: proteins that physically interact with the named protein or belong to its complex
Resource: http://proteincomplexes.org/

Genes (36):
- MRPL10 (mitochondrial ribosomal protein L10)
- MRPL11 (mitochondrial ribosomal protein L11)
- MRPL12 (mitochondrial ribosomal protein L12)
- MRPL13 (mitochondrial ribosomal protein L13)
- MRPL14 (mitochondrial ribosomal protein L14)
- MRPL19 (mitochondrial ribosomal protein L19)
- MRPL2 (mitochondrial ribosomal protein L2)
- MRPL21 (mitochondrial ribosomal protein L21)
- MRPL22 (mitochondrial ribosomal protein L22)
- MRPL24 (mitochondrial ribosomal protein L24)
- MRPL27 (mitochondrial ribosomal protein L27)
- MRPL28 (mitochondrial ribosomal protein L28)
- MRPL3 (mitochondrial ribosomal protein L3)
- MRPL30 (mitochondrial ribosomal protein L30)
- MRPL32 (mitochondrial ribosomal protein L32)
- MRPL34 (mitochondrial ribosomal protein L34)
- MRPL35 (mitochondrial ribosomal protein L35)
- MRPL38 (mitochondrial ribosomal protein L38)
- MRPL4 (mitochondrial ribosomal protein L4)
- MRPL43 (mitochondrial ribosomal protein L43)
- MRPL47 (mitochondrial ribosomal protein L47)
- MRPL48 (mitochondrial ribosomal protein L48)
- MRPL50 (mitochondrial ribosomal protein L50)
- MRPL51 (mitochondrial ribosomal protein L51)
- MRPL52 (mitochondrial ribosomal protein L52)
- MRPL53 (mitochondrial ribosomal protein L53)
- MRPL54 (mitochondrial ribosomal protein L54)
- MRPL55 (mitochondrial ribosomal protein L55)
- MRPL57 (mitochondrial ribosomal protein L57)
- MRPL58 (mitochondrial ribosomal protein L58)
- MRPL9 (mitochondrial ribosomal protein L9)
- MRPS18A (mitochondrial ribosomal protein S18A)
- MTERF3 (mitochondrial transcription termination factor 3)
- RCC1L (RCC1 like)
- TRUB2 (TruB pseudouridine synthase family member 2)
- YARS2 (tyrosyl-tRNA synthetase 2)
